positive regulation of interleukin-6 production
Homo sapiens, Harmonizome dataset GO Biological Process Annotations

Any process that activates or increases the frequency, rate, or extent of interleukin-6 production. (Gene Ontology, GO_0032755)

Link: http://amigo.geneontology.org/amigo/term/GO:0032755
Set type: biological process
Association: gene-biological process associations from curated gene annotations
Measurement: association by literature curation

Genes (54):
TLR6, IL1B, ISL1, IFNG, IL33, TLR1, TBC1D23, FCER1G, ADCYAP1, RIGI, TWIST1, AKIRIN2, PYCARD, ADORA2B, EREG, IL6, IL36A, TNFSF9, TLR4, XBP1, IL36G, MYD88, MAPK13, RAB7B, NOD2,
TICAM1, RIPK2, UCN, TIRAP, IL6R, NOD1, CARD9, LBP, PAEP, TLR7, HSPD1, CD36, NLRP10, F2RL1, TNFSF4, TLR9, TRAF6, ARHGEF2, WNT5A, TLR3, TUT4, IL36R, HYAL2, SPON2, P2RX7,
TNF, TLR2, F2R, IL36B
